Organism: Homo sapiens
Source: Probes & Drugs

Targets (4):
- PDE4A (phosphodiesterase 4A): biochemical pActivity 7.3
- PDE4B (phosphodiesterase 4B): biochemical pActivity 7.3
- PDE4C (phosphodiesterase 4C): biochemical pActivity 7.3
- PDE4D (phosphodiesterase 4D): biochemical pActivity 7.3

Compound: NITRAQUAZONE
